Relations of Homo sapiens HDDC3 in curated interaction databases, through Pathway Commons

HDDC3 interacts with AGFG1 (BioGRID) [PMID 33961781]; AKAP9 (IntAct/BioGRID) [PMID 32296183]; ALCAM (BioGRID) [PMID 33961781]; AP3M1 (BioGRID) [PMID 33961781]; APP (BioGRID) [PMID 21832049]; ARL8A (BioGRID) [PMID 33961781]; ATP6V1C1 (BioGRID) [PMID 26344197]; BRD4 (BioGRID) [PMID 35987950]; C10orf88 (BioGRID) [PMID 33961781]; CARD19 (BioGRID) [PMID 33961781]; CCDC172 (IntAct/BioGRID) [PMID 25416956, 31515488]; CCDC6 (BioGRID) [PMID 33961781]; CCHCR1 (IntAct/BioGRID) [PMID 32296183]; CEP57L1 (IntAct/BioGRID) [PMID 25416956]; CFTR (IntAct) [PMID 35156780]; CLTCL1 (BioGRID) [PMID 33961781]; CSTF3 (BioGRID) [PMID 33961781]; CYB5R3 (BioGRID) [PMID 33961781]; DBNL (BioGRID) [PMID 33961781]; EHD3 (BioGRID) [PMID 33961781]; EPB41L5 (BioGRID) [PMID 33961781]; EXOC5 (IntAct/BioGRID) [PMID 25416956]; FAM133A (BioGRID) [PMID 33961781]; GDPGP1 (BioGRID) [PMID 26344197]; GGA2 (BioGRID) [PMID 35831314].
HDDC3 interacts with GKAP1 (IntAct/BioGRID) [PMID 25416956]; GOLGA8DP (IntAct) [PMID 25416956]; GOLGA8EP (BioGRID) [PMID 25416956]; GOLGA8F (IntAct/BioGRID) [PMID 25416956]; GOLGA8G (IntAct) [PMID 25416956]; GPT2 (BioGRID) [PMID 35831314]; HDGFL2 (BioGRID) [PMID 33961781]; HMOX2 (BioGRID) [PMID 33961781]; MAGEA4 (IntAct/BioGRID) [PMID 32296183]; MSTO1 (IntAct/BioGRID) [PMID 32296183]; NCAPG (BioGRID) [PMID 33961781]; NMI (IntAct/BioGRID/HPRD) [PMID 16189514, 25416956, 32296183]; NOMO1 (BioGRID) [PMID 33961781]; PBK (BioGRID) [PMID 33961781]; PDS5A (BioGRID) [PMID 33961781]; POTEF (BioGRID) [PMID 33961781]; PPP1R8 (BioGRID) [PMID 33961781]; RAB5A (BioGRID) [PMID 33961781]; RHOA (BioGRID) [PMID 33961781]; RRP8 (BioGRID) [PMID 33961781]; SHTN1 (BioGRID) [PMID 33961781]; SLC29A1 (BioGRID) [PMID 33961781]; SMC1A (BioGRID) [PMID 33961781]; STK25 (BioGRID) [PMID 33961781]; SURF6 (BioGRID) [PMID 33961781].
HDDC3 interacts with TLN1 (BioGRID) [PMID 33961781]; TNIP1 (IntAct/BioGRID) [PMID 25416956, 33961781]; TOMM40 (BioGRID) [PMID 33961781]; TOP3B (BioGRID) [PMID 35748872]; TPM3 (BioGRID) [PMID 25416956]; VRK1 (BioGRID) [PMID 33961781]; WRAP73 (IntAct/BioGRID) [PMID 26186194, 28514442, 33961781]; ZYG11B (BioGRID) [PMID 33961781].